negative regulation of cell division
Canis lupus familiaris, Gene Ontology annotations

Any process that stops, prevents, or reduces the frequency, rate or extent of cell division.

Identifier: GO:0051782
Synonyms: down regulation of cell division; down-regulation of cell division; downregulation of cell division
Parent terms: is a negative regulation of cellular process; is a regulation of cell division
Regulates: negatively regulates cell division
Child terms with annotated genes: negative regulation of cytokinesis (4)
Aspect: biological process
Evidence codes: IEA electronic annotation; ISS sequence or structural similarity

Genes annotated directly (4):
- BLM (BLM RecQ like helicase): involved in, IEA
- TXNIP (thioredoxin interacting protein): involved in, IEA
- GPR15LG (G protein-coupled receptor 15 ligand): involved in, IEA
- MYC (MYC proto-oncogene, bHLH transcription factor): involved in, ISS

Further genes annotated to more specific terms (4):
CHMP4C E2F7 VPS4A E2F8
